Organism: Dictyostelium discoideum
Source: Gene Ontology annotations
Aspect: molecular function
Evidence codes: IBA biological aspect of ancestor; IDA direct assay; IEA electronic annotation; ISS sequence or structural similarity

Genes annotated directly (1):
- srr: enables, IDA PMID:22311068; IEA; ISS; IBA

GO term: serine racemase activity
Catalysis of the reaction: L-serine = D-serine.
Identifier: GO:0030378
Parent terms: is a amino-acid racemase activity
